Organism: Mus musculus
Source: miEAA, miRTarBase mature

microRNAs (1):
mmu-miR-665-3p

microRNA set: Ccdc62
